# MP:0006382 abnormal lung epithelium morphology

Organism: Mus musculus
Source: Enrichr library MGI Mammalian Phenotype 2017
Set type: genes associated with a phenotype

Genes (18):
Adam17, Celsr1, Clca1, Crb3, Dhcr7, Eya1, Fras1, Fstl1, Grem1, Hpse, Lmo7, Neurod1, Nkx2-1, Nubp1, Phip, Runx3, Tab1, Vangl2
